regulation of asymmetric cell division
Homo sapiens, Gene Ontology annotations

Any process that modulates the frequency, rate or extent of asymmetric cell division.

Identifier: GO:0009786
Parent terms: is a regulation of cell division
Regulates: regulates asymmetric cell division
Aspect: biological process
Evidence codes: IBA biological aspect of ancestor; ISS sequence or structural similarity

Genes annotated directly (2):
- INSC (INSC spindle orientation adaptor protein): involved in, IBA
- POU5F1 (POU class 5 homeobox 1): involved in, ISS
